Structure: Ppv1 neuroblast
Species: Drosophila melanogaster
Database: Alliance of Genome Resources curated wild-type expression
Description: Neuroblast 1 of the posterior ventral protocerebrum.
Identifier: FBbt:00005925
Parent terms: is a ventral posterior protocerebral neuroblast

Genes expressed here (1):
- tll (tailless): (embryonic stage 11, in situ reporter) PMID:12835380; (embryonic stage 10, in situ reporter) PMID:12835380
